Organism: Homo sapiens
Source: miEAA, NPInter precursor

microRNAs (2):
hsa-mir-637 hsa-mir-150

microRNA set: HOTTIP
